# von Hippel-Lindau disease

Organism: Homo sapiens
Source: Rat Genome Database disease ontology annotations
Evidence codes: EXP inferred from experiment; IAGP association of genotype and phenotype; IEP expression pattern; ISS sequence or structural similarity

An autosomal dominant disorder caused by mutations in a tumor suppressor gene. This syndrome is characterized by abnormal growth of small blood vessels leading to a host of neoplasms. They include HEMANGIOBLASTOMA in the RETINA; CEREBELLUM; and SPINAL CORD; PHEOCHROMOCYTOMA; pancreatic tumors; and renal cell carcinoma (see CARCINOMA, RENAL CELL). Common clinical signs include HYPERTENSION and neurological dysfunctions.

Genes annotated directly (7):
- BRAF (B-Raf proto-oncogene, serine/threonine kinase): IAGP from ClinVar PMID:25741868
- CCND1 (cyclin D1): EXP from CTD; IAGP from OMIM
- CFTR (CF transmembrane conductance regulator): IAGP from ClinVar PMID:25741868
- EPAS1 (endothelial PAS domain protein 1): IEP PMID:22299048
- MMP3 (matrix metallopeptidase 3): onset, IAGP PMID:19551141
- SLC18A1 (solute carrier family 18 member A1): IEP PMID:16189177
- VHL (von Hippel-Lindau tumor suppressor): EXP from CTD PMID:11171960; IAGP from ClinVar; IAGP from OMIM; 85 more

Identifier: DOID:14175
Synonyms: angiomatosis retinae; Familial Cerebelloretinal Angiomatosis; familial cerebello retinal angiomatosis; Hippel-Lindau disease; Hippel-Lindau syndrome; Lindau's disease
Parent terms: is a hemangioblastoma; is a Neurocutaneous Syndromes; is a Angiomatosis
